Organism: Homo sapiens
Source: miEAA, NPInter mature

microRNAs (11):
hsa-miR-1207-3p, hsa-miR-1227-3p, hsa-miR-193b-3p, hsa-miR-214-5p, hsa-miR-3126-3p, hsa-miR-3151-5p, hsa-miR-339-3p, hsa-miR-490-3p, hsa-miR-544b, hsa-miR-631, hsa-miR-769-3p

microRNA set: SSNA1
